# monocarboxylic acid metabolic process

Organism: Canis lupus familiaris
Source: Gene Ontology annotations
Aspect: biological process
Further genes annotated only to more specific terms: 341
Evidence codes: IEA electronic annotation

The chemical reactions and pathways involving monocarboxylic acids, any organic acid containing one carboxyl (COOH) group or anion (COO-).

Genes annotated directly (3):
- CYP1A2 (cytochrome P450 family 1 subfamily A member 2): involved in, IEA
- MCAT (malonyl-CoA-acyl carrier protein transacylase): involved in, IEA
- OXSM (3-oxoacyl-ACP synthase, mitochondrial): involved in, IEA

Identifier: GO:0032787
Synonyms: monocarboxylate metabolic process; monocarboxylic acid metabolism
Parent terms: is a carboxylic acid metabolic process
Child terms with annotated genes: acetate metabolic process (1); lactate metabolic process (21); pyruvate metabolic process (93); creatine metabolic process (2); fatty acid metabolic process (211); biotin metabolic process (1); bile acid metabolic process (15); glycolate metabolic process (2); pantothenate metabolic process (2); formate metabolic process (2); glucuronate metabolic process (3); retinoic acid metabolic process (11); glyoxylate metabolic process (5); monocarboxylic acid catabolic process (92); monocarboxylic acid biosynthetic process (95)
